Organism: Drosophila melanogaster
Source: Gene Ontology annotations
Aspect: molecular function
Evidence codes: IDA direct assay; IEA electronic annotation; ISS sequence or structural similarity

Genes annotated directly (4):
- Diap1 (Death-associated inhibitor of apoptosis 1): enables, IDA PMID:21145488
- Roc1a (Regulator of cullins 1a): enables, ISS
- Roc1b (Regulator of cullins 1b): enables, ISS
- Roc2 (Regulator of cullins 2): enables, IEA; ISS

GO term: NEDD8 ligase activity
Catalysis of the transfer of NEDD8 to a substrate protein via the reaction X-NEDD8 + S = X + S-NEDD8, where X is either an E2 or E3 enzyme, the X-NEDD8 linkage is a thioester bond, and the S-NEDD8 linkage is an isopeptide bond between the C-terminal amino acid of NEDD8 and the epsilon-amino group of lysine residues in the substrate.
Identifier: GO:0061663
Parent terms: is a NEDD8 transferase activity; is a ubiquitin-like protein ligase activity
